Gene list: PMC8093144-Table 2.docx-0-Table-2 AR Cofactors In AR Pull-Down Proteins
Species: Homo sapiens
Database: Enrichr library Rummagene signatures
Study: PMC8093144
Set type: gene sets mined from supplementary tables of open-access papers
Resource: https://rummagene.com/

Labelled down (13):
ACTB HMGA1 HMGB1 HMGB2 HNRNPK HSPA1A HSPD1 PRMT1 RBM14 RBM14-RBM4 SELENBP1 SNW1 SUB1
